Set: Type I Pneumocyte Lung CL:0002062
Species: Mus musculus
Database: Enrichr library Tabula Muris
Set type: marker genes of a cell type
Resource: https://tabula-muris.ds.czbiohub.org/

Genes (68):
Acot11, Acot6, Adam32, Ankrd1, Ano1, Anxa9, Arhgap8, Bdnf, Cacna2d4, Cap2, Ccdc112, Ccdc149, Cdcp1, Cdkl5, Ckmt2, Cttnbp2, Crp, Erc2, Flrt3, Frmpd1, Fxyd3, Gpat2, Gramd1c, Hmgcll1, Il17re,
Itgb6, Kif5c, Klf8, Lama3, Mas1, Mia2, Mpp4, Myo16, Nmnat1, Nt5e, Nudt12, Nxph3, Pard6b, Pbx4, Pitpnm3, Pkp2, Popdc2, Popdc3, Prkag3, Prss48, Pspn, Rab17, Rcan2, Rnf39, Rtkn2,
Scel, Scnn1b, Scnn1g, Sema3a, Sema3e, Sh3rf2, Slc1a1, Slc6a14, Tgfa, Tmem116, Tmod1, Tmprss2, Trpm6, Usp44, Wnt10b, Wnt3a, Wnt7a, Zbtb32
